# Nitrogenous group transferases (TFTN)

Organism: Drosophila melanogaster
Source: FlyBase gene groups

Gpi-anchor transamidases (C13P) (1):
- PIG-K (Phosphatidylinositol glycan anchor biosynthesis class K)

Transaminases (TA) (15):
Agxt, Bcat, CG11241, CG11899, CG1640, CG6321, Cisd2, Gabat, Gfat1, Gfat2, Got1, Got2, Kyat, Oat, Tat

Peptidyl-cysteine s-nitrosylases (PCSN) (3):
CG9010, Gapdh1, Gapdh2

Identifier: FBgg0001124
Parent terms: subgroup of Transferases (TRFS)
Child terms with annotated genes: Gpi-anchor transamidases (C13P) (1); Transaminases (TA) (15); Peptidyl-cysteine s-nitrosylases (PCSN) (3)
